positive regulation of histone H3-K9 acetylation (GO:2000617)
Homo sapiens, miEAA, GO Annotations indirect mature

microRNAs (109):
hsa-miR-4528, hsa-miR-130a-3p, hsa-miR-183-5p, hsa-miR-8076, hsa-miR-519b-3p, hsa-miR-1260b, hsa-miR-130b-3p, hsa-miR-34c-5p, hsa-miR-1297, hsa-miR-6715a-3p, hsa-miR-526b-3p, hsa-miR-18a-5p, hsa-miR-519c-3p, hsa-miR-4668-5p, hsa-miR-125b-5p, hsa-miR-27b-3p, hsa-miR-484, hsa-miR-10b-5p, hsa-miR-449b-5p, hsa-miR-616-3p, hsa-miR-574-5p, hsa-miR-203a-3p, hsa-miR-99b-3p, hsa-miR-4783-5p, hsa-miR-548c-3p,
hsa-miR-34a-3p, hsa-miR-19a-3p, hsa-miR-8062, hsa-miR-888-5p, hsa-miR-182-5p, hsa-miR-27a-3p, hsa-miR-24-3p, hsa-miR-93-5p, hsa-miR-1468-3p, hsa-miR-145-5p, hsa-miR-21-5p, hsa-miR-192-5p, hsa-miR-454-3p, hsa-miR-186-5p, hsa-miR-6891-3p, hsa-miR-421, hsa-miR-5701, hsa-miR-224-5p, hsa-miR-4465, hsa-miR-6715b-3p, hsa-miR-212-3p, hsa-miR-125a-3p, hsa-miR-933, hsa-miR-548t-5p, hsa-miR-26a-5p,
hsa-miR-199a-5p, hsa-miR-483-3p, hsa-miR-6872-3p, hsa-miR-4726-3p, hsa-miR-631, hsa-miR-204-5p, hsa-miR-125a-5p, hsa-miR-371b-5p, hsa-miR-144-5p, hsa-miR-106a-5p, hsa-miR-6867-5p, hsa-miR-4799-5p, hsa-miR-181a-5p, hsa-miR-373-5p, hsa-miR-519a-3p, hsa-miR-92a-3p, hsa-miR-106b-5p, hsa-miR-215-5p, hsa-miR-302a-5p, hsa-miR-335-5p, hsa-miR-205-5p, hsa-miR-548aw, hsa-miR-16-5p, hsa-miR-17-5p, hsa-miR-548x-5p,
hsa-miR-301b-3p, hsa-miR-5582-3p, hsa-miR-6072, hsa-miR-31-5p, hsa-miR-498-5p, hsa-miR-6731-3p, hsa-miR-513a-5p, hsa-miR-452-5p, hsa-miR-154-5p, hsa-miR-551b-5p, hsa-miR-616-5p, hsa-miR-449a, hsa-miR-548az-5p, hsa-miR-144-3p, hsa-miR-574-3p, hsa-miR-548aj-5p, hsa-miR-155-5p, hsa-miR-3666, hsa-miR-548au-3p, hsa-miR-519d-3p, hsa-miR-548g-5p, hsa-miR-19b-3p, hsa-miR-146a-5p, hsa-miR-34a-5p, hsa-miR-193b-3p,
hsa-miR-301a-3p, hsa-miR-3661, hsa-miR-20a-5p, hsa-miR-4295, hsa-miR-670-3p, hsa-miR-20b-5p, hsa-miR-15a-5p, hsa-miR-548f-5p, hsa-miR-26b-5p
